autosomal recessive distal hereditary motor neuronopathy 10
Danio rerio, Alliance of Genome Resources disease annotations

An autosomal recessive distal hereditary motor neuronopathy characterized by distal muscle weakness and atrophy predominantly affecting the lower limbs and resulting in gait abnormalities and that has material basis in homozygous or compound heterozygous mutation in the VRK1 gene on chromosome 14q32.

Identifier: DOID:0081429
Synonyms: distal hereditary motor neuropathy, autosomal recessive 10; HMNR10; VRK1-related motor neuron disease
Parent terms: is a autosomal recessive distal hereditary motor neuronopathy
Evidence codes: IEA electronic annotation

Associated genes (1):
- vrk1 (VRK serine/threonine kinase 1): implicated via orthology, IEA based on VRK1 (Hsa)
